Organism: Homo sapiens
Source: miEAA, miRWalk GO mature

microRNAs (1):
- hsa-miR-26b-5p

microRNA set: GO0001867 complement activation lectin pathway
